# Bilirubin induced brain injury in the newborn

Organism: Homo sapiens
Source: Enrichr library Rare Diseases AutoRIF Gene Lists
Set type: genes associated with a disease
Resource: https://amp.pharm.mssm.edu/geneshot/

Genes (9):
BDNF CA2 CASP3 G6PD HMOX1 HP MPO S100B TNF
